GO term: dehydroascorbic acid transmembrane transporter activity
Species: Mus musculus
Database: Gene Ontology annotations
Description: Enables the transfer of dehydroascorbate, 5-(1,2-dihydroxyethyl)furan-2,3,4(5H)-trione, from one side of a membrane to the other.
Identifier: GO:0033300
Synonyms: dehydroascorbate transporter activity
Parent terms: is a vitamin transmembrane transporter activity
Aspect: molecular function
Evidence codes: IDA direct assay; IEA electronic annotation; ISO sequence orthology; ISS sequence or structural similarity

Genes annotated directly (6):
- Slc23a1 (solute carrier family 23 (nucleobase transporters), member 1): enables, ISS; IEA; ISO
- Slc2a1 (solute carrier family 2 (facilitated glucose transporter), member 1): enables, IDA PMID:18668520; ISO; IEA
- Slc2a10 (solute carrier family 2 (facilitated glucose transporter), member 10): enables, IEA; ISO
- Slc2a2 (solute carrier family 2 (facilitated glucose transporter), member 2): enables, IDA PMID:18668520; ISO; IEA
- Slc2a3 (solute carrier family 2 (facilitated glucose transporter), member 3): enables, IDA PMID:18668520; ISO; IEA
- Slc2a8 (solute carrier family 2, (facilitated glucose transporter), member 8): enables, IDA PMID:23396969; ISO; IEA
